Organism: Homo sapiens
Source: Harmonizome dataset TISSUES Text-mining Tissue Protein Expression Evidence Scores
Set type: tissue
Association: protein-tissue associations from automated text-mining of biomedical literature
Measurement: association by text-mining

Genes (61):
- VCAM1 (vascular cell adhesion molecule 1)
- SECTM1 (secreted and transmembrane 1)
- SELE (selectin E)
- ICAM1 (intercellular adhesion molecule 1)
- PKIA (cAMP-dependent protein kinase inhibitor alpha)
- CDH5 (cadherin 5)
- ATR (ATR checkpoint kinase)
- GPR4 (G protein-coupled receptor 4)
- C1QB (complement C1q B chain)
- ESAM (endothelial cell adhesion molecule)
- ST3GAL1 (ST3 beta-galactoside alpha-2,3-sialyltransferase 1)
- FABP5 (fatty acid binding protein 5)
- ELL (elongation factor for RNA polymerase II)
- CLDN5 (claudin 5)
- CNMD (chondromodulin)
- VEGFA (vascular endothelial growth factor A)
- IL1B (interleukin 1 beta)
- SLC27A1 (solute carrier family 27 member 1)
- NQO1 (NAD(P)H quinone dehydrogenase 1)
- CD34 (CD34 molecule)
- ITGA4 (integrin subunit alpha 4)
- A4GALT (alpha 1,4-galactosyltransferase (P1PK blood group))
- SELP (selectin P)
- TJP1 (tight junction protein 1)
- F11R (F11 receptor)
- TNF (tumor necrosis factor)
- ENTPD2 (ectonucleoside triphosphate diphosphohydrolase 2)
- EEA1 (early endosome antigen 1)
- KLF2 (KLF transcription factor 2)
- BDKRB2 (bradykinin receptor B2)
- NRCAM (neuronal cell adhesion molecule)
- CXCL12 (C-X-C motif chemokine ligand 12)
- VWF (von Willebrand factor)
- SCNN1A (sodium channel epithelial 1 subunit alpha)
- CCL2 (C-C motif chemokine ligand 2)
- NR3C2 (nuclear receptor subfamily 3 group C member 2)
- C1R (complement C1r)
- PROCR (protein C receptor)
- CTNND1 (catenin delta 1)
- C1S (complement C1s)
- PNPLA2 (patatin like domain 2, triacylglycerol lipase)
- CXCL16 (C-X-C motif chemokine ligand 16)
- ABCG2 (ATP binding cassette subfamily G member 2 (JR blood group))
- SLC25A16 (solute carrier family 25 member 16)
- HAS1 (hyaluronan synthase 1)
- CD36 (CD36 molecule (CD36 blood group))
- MRPS7 (mitochondrial ribosomal protein S7)
- OCLN (occludin)
- STX2 (syntaxin 2)
- KDR (kinase insert domain receptor)
- ICAM2 (intercellular adhesion molecule 2)
- MAPK1 (mitogen-activated protein kinase 1)
- CCL3 (C-C motif chemokine ligand 3)
- CSN3 (casein kappa)
- CCL11 (C-C motif chemokine ligand 11)
- MSN (moesin)
- FLT1 (fms related receptor tyrosine kinase 1)
- INHA (inhibin subunit alpha)
- CCL22 (C-C motif chemokine ligand 22)
- CXCL13 (C-X-C motif chemokine ligand 13)
- MMP1 (matrix metallopeptidase 1)

Gene set: human bladder microvascular endothelial cell
